# negative regulation of hair cycle

Organism: Sus scrofa
Source: Gene Ontology annotations
Aspect: biological process
Evidence codes: IEA electronic annotation

Any process that stops, prevents, or reduces the frequency, rate or extent of the cyclical phases of growth (anagen), regression (catagen), quiescence (telogen), and shedding (exogen) in the life of a hair.

Genes annotated directly (1):
- TRPV3 (transient receptor potential cation channel subfamily V member 3): involved in, IEA

Identifier: GO:0042636
Synonyms: down regulation of hair cycle; down-regulation of hair cycle; downregulation of hair cycle
Parent terms: is a regulation of hair cycle; is a negative regulation of multicellular organismal process
Regulates: negatively regulates hair cycle
